Sirenomelia
Homo sapiens, Human Phenotype Ontology gene annotations

A developmental defect in which the legs are fused together.

Identifier: HP:0010497
Parent terms: is a Abnormality of the lower limb

Genes with this phenotype in their diseases (10):
- RET (ret proto-oncogene): Renal agenesis, bilateral (ORPHA:1848, occasional)
- TBC1D24 (TBC1 domain family member 24): DOORS syndrome (ORPHA:79500, very rare)
- GREB1L (GREB1 like retinoic acid receptor coactivator): Renal agenesis, bilateral (ORPHA:1848, occasional)
- FGF20 (fibroblast growth factor 20): Renal agenesis, bilateral (ORPHA:1848, occasional)
- WNT9B (Wnt family member 9B): Renal agenesis, bilateral (ORPHA:1848, occasional)
- AKT1 (AKT serine/threonine kinase 1): Proteus syndrome (ORPHA:744, occasional)
- GFRA1 (GDNF family receptor alpha 1): Renal agenesis, bilateral (ORPHA:1848, occasional)
- ITGA8 (integrin subunit alpha 8): Renal agenesis, bilateral (ORPHA:1848, occasional)
- ATP6V1B2 (ATPase H+ transporting V1 subunit B2): DOORS syndrome (ORPHA:79500, very rare)
- DACT1 (dishevelled binding antagonist of beta catenin 1): Craniorachischisis (ORPHA:63260, occasional)
